# 3H-1,2-Dithiole-3-thione

Organism: Homo sapiens
Source: DSigDB
Evidence: ChEMBL activity

Targets (5):
- ALDH1A1 (aldehyde dehydrogenase 1 family member A1): Potency 2238.7 nM
- ALOX15 (arachidonate 15-lipoxygenase): Potency 7943.3 nM
- HPGD (15-hydroxyprostaglandin dehydrogenase): Potency 6309.6 nM
- KAT2A (lysine acetyltransferase 2A): Potency 25118.9 nM
- PTPN1 (protein tyrosine phosphatase non-receptor type 1)
